GO term: ceramide biosynthetic process
Species: Candida albicans SC5314
Database: Gene Ontology annotations
Description: The chemical reactions and pathways resulting in the formation of ceramides, any N-acylated sphingoid.
Identifier: GO:0046513
Synonyms: ceramide anabolism; ceramide biosynthesis; ceramide formation; ceramide synthesis
Parent terms: is a ceramide metabolic process; is a sphingolipid biosynthetic process
Child terms with annotated genes: glucosylceramide biosynthetic process (3)
Aspect: biological process
Evidence codes: IBA biological aspect of ancestor; IMP mutant phenotype

Genes annotated directly (1):
- LAG1 (sphingosine N-acyltransferase): acts upstream of or within, IMP PMID:22211636 | involved in, IBA

Genes annotated directly: involved in, IBA (5):
CAALFM_CR08640CA, DES1, LAC1, LCB2, YDC1

Further genes annotated to more specific terms (3):
HSX11 MTS1 SLD1
